# U3 snoRNA binding

Organism: Xenopus laevis
Source: Gene Ontology annotations
Aspect: molecular function
Evidence codes: IEA electronic annotation

Binding to a U3 small nucleolar RNA.

Genes annotated directly: enables, IEA (4):
rrp9.L, rrp9.S, utp25.L, utp25.S

Identifier: GO:0034511
Parent terms: is a snoRNA binding
